Organism: Caenorhabditis elegans
Source: WormEnrichr library Coexpression Predicted GO Biological Process 2018
Set type: genes predicted for the term from their co-expression with genes already linked to it

Genes (179):
M03C11.1, gbb-1, unc-13, cal-2, qui-1, madd-2, trk-1, sma-9, snf-11, B0198.3, tom-1, rab-3, grk-2, F10E7.9, unc-44, snt-4, gpa-7, cka-2, nep-2, rbf-1, dop-5, sng-1, unc-49, ida-1, cccp-1,
hif-1, ccb-1, klu-1, zfh-2, egl-44, unc-10, jun-1, lin-14, gid-2, acy-3, tni-4, ras-1, twk-8, egl-15, cmk-1, pxl-1, pde-4, atgp-1, daf-5, slo-2, ptp-3, cex-2, unc-96, shn-1, unc-53,
lin-2, unc-7, syd-1, unc-36, unc-68, dlk-1, aat-5, unc-43, lgc-50, egl-10, nlp-14, dyn-1, rig-6, unc-2, gar-2, jph-1, unc-58, bug-1, tpa-1, nhl-1, cca-1, exc-5, abts-3, F43B10.1, egl-8,
gar-3, lite-1, twk-7, lgc-39, marc-5, rei-2, sem-4, avr-14, plx-2, sta-2, dep-1, dgk-1, clip-1, tag-180, pde-1, unc-82, cpna-1, unc-70, soc-2, kin-2, syg-1, cdka-1, kin-1, kcc-2, cfi-1,
unc-79, madf-9, feh-1, unc-14, deb-1, K09E9.4, egl-19, frm-3, svh-5, dhhc-2, mrp-1, mgl-2, bar-1, dop-1, lev-1, plc-1, pdfr-1, unc-16, kin-29, slo-1, acr-8, mec-1, acy-1, nhr-3, hlh-30,
F21D12.3, hda-4, tax-6, ccch-1, flp-11, nlp-1, camt-1, aex-3, let-756, nlg-1, unc-104, tub-2, ncr-1, cpna-5, pat-12, cal-4, unc-77, ace-2, C01C4.3, ceh-18, exc-7, ckr-2, mef-2, lin-18, pbo-5,
egl-2, unc-9, cdk-14, unc-64, zoo-1, dyc-1, sol-1, gbb-2, unc-18, hlh-11, snf-3, vhp-1, gap-1, gpcp-1, ncx-4, jnk-1, kin-36, pat-2, ZC190.4, ptl-1, unc-80, twk-17, saeg-1, fut-8, unc-103,
unc-41, che-12, tmc-1, olrn-1

Set: regulation of Rho protein signal transduction (GO:0035023)
